# glucose intolerance

Organism: Homo sapiens
Source: Harmonizome dataset DISEASES Text-mining Gene-Disease Association Evidence Scores
Set type: disease
Association: gene-disease associations from automated text-mining of biomedical literature
Measurement: association by text-mining

Genes (334):
INS, LEP, GCG, INSR, IRS1, GCK, GIP, RETN, AKT1, NNT, IGF1, PPARG, IRS2, SLC2A2, G6PC1, FOXO1, LEPR, NPY, UCP1, SST, HMX1, SREBF1, PTPN1, APOB, LIPE,
FASN, PPARA, HSD11B1, SH2B1, AGRP, SERPINE1, CRP, UCP2, RBP4, ACE, GLS2, ALB, CHKB, SHBG, SYT7, ADIPOR1, PCK1, POMC, NAMPT, DOC2B, PPY, NR3C1, GLP1R, LPL, KCNJ11,
SIDT2, CPT1A, DGAT1, MTOR, SLC2A1, SCD, GPRC6A, JUN, GIPR, FFAR1, TCEAL8, HBA2, STX4, HBA1, GHRL, MOGAT2, IGFBP1, CCL2, SIRT1, CMKLR1, RARRES2, ADIPOR2, STXBP3, DGAT2, IAPP,
XBP1, PRKCE, ABCC8, SOCS3, ERN1, ZDHHC23, CD36, COG2, HK1, MOGAT1, CRTC2, ERO1B, CNR1, FGF21, PRG4, ACE2, DPP4, IL6, PNPLA2, PDX1, PYCR1, MC3R, IDE, GLP2R, PLSCR4,
SCARB1, VPREB1, NEUROD1, TNF, PTH, NWD1, SCARB2, TCF7L2, TCF7, UCP3, CFAP410, TBC1D4, CMKLR2, INPPL1, REN, DOC2A, GPR26, PIK3R2, SLC25A19, BARHL2, RICTOR, ATP6AP2, CS, CERS1, APOC3,
COX6A2, PLSCR3, RNF24, CAMKK2, HSDL1, MLXIPL, MAPK8, HTR2B, SH2B2, SCLY, SLC27A6, GJD2, COX6B2, EIF2S1, ITLN1, TLR4, MLX, SERPINA12, UNC13A, NCOA5, DNAJC1, SLC30A8, ASIC3, ADGRF5, LIPC,
FAM3B, GH1, AKT2, NPS, PCSK1, ATIC, PRKAA1, PRL, GAL, FABP4, SOD2, GGT1, PIMREG, MBOAT4, NR1H4, FTO, GFM2, CCDC80, GOT2, SLC2A4, PYY, BMAL1, CRH, NOS3, AGT,
TAS1R2, ACOD1, KIF12, PKLR, BGLAP, PKM, LGALS12, RFX3, CHIA, MTMR9, PLIN1, GCGR, BRS3, KLF3, GHR, APOA1, HSPA5, PDE3B, CABIN1, RIMS2, NR2C2, EIF2AK3, BRD2, WFS1, GGCT,
STAT3, DECR1, CCK, FTL, FTH1, GRP, PPARGC1A, SESN3, PIR, HCRT, PCK2, HNF1A, ADRB3, SLC27A1, NAGK, IGFBP3, NR1H3, PRKCD, MFN2, NPAT, LPA, CMAHP, HSD11B2, APOE, ATF6,
LYPLA1, RXFP4, LDLR, TPCN2, FOXM1, DNAJB9, NSF, HAND2, CPT1C, MLYCD, ACOX1, PLG, LMNA, INSL5, BTC, FNDC5, SLC37A4, TCF19, IGF2, ESR1, ERO1A, CERS6, MIF, PYGB, PYGL,
CEBPB, FGF16, GFPT2, ALX3, STK11, SMARCD3, NMB, GHRH, DOCK7, USF1, PRKX, GUCA2B, CD68, RAB3A, GPD1, PYGM, PFKFB3, VIP, DNAH8, NR2F2, VAMP2, CCND2, USP2, SSTR5, ENPP1,
IGF1R, MGAM, FBP1, HSPB7, OXR1, GPR83, RGN, DDIT3, SULT2A1, LPIN1, OXT, HSH2D, TXN, GPX1, HNF1B, DUSP9, REL, CAPN10, PIK3CB, ABCA1, MUL1, CRY1, PTPN9, ACACA, CAT,
ATG7, RANBP3, H6PD, RHOQ, SFRP5, EHHADH, ACADL, CSN1S1, PPARD, PLAAT3, GHSR, NKX2-2, RPS6KB1, SLC36A1, SLC2A8, CEACAM1, GGTLC2, SLC15A1, FOXD3, GPR39, FOXP2, MAP3K14, FOXO6, GPAM, AFF2,
SCG5, TIPE2, ACLY, GAD2, PLIN2, MTF1, GAST, HTR1D, SAR1A
